Organism: Homo sapiens
Source: miEAA, NPInter mature

microRNAs (20):
- hsa-miR-616-3p
- hsa-miR-548t-5p
- hsa-miR-3128
- hsa-miR-452-3p
- hsa-miR-548n
- hsa-miR-513a-3p
- hsa-miR-509-3p
- hsa-miR-556-3p
- hsa-miR-373-3p
- hsa-miR-196a-3p
- hsa-miR-93-3p
- hsa-miR-548p
- hsa-miR-656-3p
- hsa-miR-653-5p
- hsa-miR-4282
- hsa-miR-1208
- hsa-miR-224-3p
- hsa-miR-182-3p
- hsa-miR-548c-3p
- hsa-miR-31-3p

microRNA set: FBXO27
